Organism: Rattus norvegicus
Source: Rat Genome Database disease ontology annotations
Evidence codes: ISO sequence orthology; ISS sequence or structural similarity

Genes annotated directly (1):
- Tfap2b (transcription factor AP-2 beta): ISO from CTD; ISO from OMIM; ISO from ClinVar PMID:10802654; 1 more

Disease: Char syndrome
A patent ductus arteriosus with facial dysmorphism and abnormal fifth digits.
Identifier: DOID:0060563
Synonyms: CHAR; Patent Ductus Arteriosus With Facial Dysmorphism And Abnormal Fifth Digits
Parent terms: is a patent ductus arteriosus; is a syndrome; is a Multiple Abnormalities
